Transcription factor: SP2 (Sp2 transcription factor) (part 3 of 7)
Species: Homo sapiens
Database: UniBind robust binding sites
Method: ChIP-seq peaks with a well-placed motif match, within 1000 bases of a transcription start site; from most of the collection's experiments

Genes with a site, most supported first, continued:
INSR, ARHGEF18, ENSG00000267852, ENSG00000267952, MCOLN1, PNPLA6, PRR36, MAP2K7, AC010336.1, SNAPC2, CD320, ENSG00000167774, RPS28, NDUFA7, HNRNPM, ENSG00000279827, ADAMTS10, ZNF558, MBD3L1, AC008734.2, ZNF699, ZNF559, ZNF559-ZNF177, ZNF121, ENSG00000196605,
FBXL12, PPAN, PPAN-P2RY11, EIF3G, DNMT1, ICAM5, RAVER1, AC114271.1, TYK2, CDC37, MIR1181, PDE4A, KRI1, CDKN2D, ILF3, QTRT1, DNM2, MIR638, CARM1, LDLR, SPC24, KANK2, PRKCSH, ODAD3, ELOF1,
ZNF627, ZNF440, ZNF433-AS1, ENSG00000286098, ZNF433, ENSG00000257355, ZNF878, ZNF20, ENSG00000213297, ZNF625, ZNF442, ZNF791, ZNF490, WDR83OS, ENSG00000269590, DHPS, ENSG00000285589, RNASEH2A, SYCE2, MIR5695, RAD23A, TRMT1, STX10, IER2, MRI1,
BRME1, CC2D1A, ENSG00000141858, ADGRE3, ZNF333, AC005785.1, WIZ, AP1M1, AC020911.3, EPS15L1, ENSG00000289330, CHERP, AC008764.6, SLC35E1, LOC105372295, MED26, ENSG00000141979, SIN3B, MYO9B, HAUS8, OCEL1, MVB12A, AC010319.3, PGLS, PGLS-DT,
COLGALT1, MAP1S, CCDC124, KCNN1, ARRDC2, MAST3, JUND, MIR3188, ISYNA1, ELL, KXD1, UBA52, KLHL26, UPF1, ARMC6, ENSG00000213999, ENSG00000064489, RFXANK, BORCS8, NR2C2AP, SUGP1, MAU2, CILP2, PBX4, ZNF14,
ENSG00000266904, ZNF56P, ZNF506, ENSG00000267581, ZNF93, ZNF682, ZNF486, ZNF737, ZNF66, ENSG00000289297, ZNF430, ZNF714, ZNF738, AC123912.1, ZNF100, ZNF730, ENSG00000269107, ENSG00000283201, AC092329.4, ZNF91, ZNF681, ZNF254, LINC00662, LINC02987, ENSG00000283403,
LOC100420587, UQCRFS1, UQCRFS1-DT, URI1, ZNF507, PDCD5, ENSG00000289378, PEPD, ZNF181, AC020910.5, LSR, TMEM147, TMEM147-AS1, AD000090.1, COX6B1, IGFLR1, LIN37, APLP1, SDHAF1, CAPNS1, ZNF146, ZNF565, ZNF529, ZNF529-AS1, ZNF567,
ENSG00000225975, ZNF790, ZNF345, ENSG00000291239, ZNF420, AC010632.1, ZNF585A, LINC01535, ZNF875, DPF1, C19orf33, YIF1B, AC005625.1, GGN, SPRED3, MAP4K1-AS1, FBXO17, AC011455.6, FBXO27, PAK4, GMFG, SAMD4B, AC011445.2, PLEKHG2, TIMM50,
DYRK1B, FBL, MAP3K10, PLD3, C19orf47, PRX, SERTAD1, AC010271.2, SHKBP1, ITPKC, EGLN2, CCDC97, LOC105372401, RABAC1, DEDD2, ZNF526, GSK3A, ENSG00000279539, ERF, ENSG00000268643, PAFAH1B3, PRR19, PHLDB3, XRCC1, PINLYP,
ZNF45, ENSG00000267173, ZNF285, ENSG00000267188, ZNF229, ZNF180, NECTIN2, APOE, CLPTM1, RELB, CLASRP, ENSG00000267348, RTN2, VASP, ENSG00000279407, SYMPK, IRF2BP1, MYPOP, HIF3A, CALM3, PPP5D1P, ENSG00000279161, SLC1A5, AC008622.2, AP2S1,
NPAS1, ZC3H4, SAE1, CCDC9, AC008532.1, INAFM1, DHX34, ENSG00000288827, NAPA, NOP53, SELENOW, LIG1, ZSWIM9, ODAD1, KDELR1, GRWD1, LMTK3, RPL18, AC022154.1, CA11, IZUMO1, HSD17B14, NUCB1, DHDH, LHB,
CGB7, ENSG00000283251, NTF4, AC008687.3, ENSG00000283663, SNRNP70, TRPM4, AC011450.1, DKKL1, SLC17A7, PIH1D1, RPS11, FCGRT, PRRG2, NOSIP, BCL2L12, IRF3, FUZ, PTOV1, PTOV1-AS1, PNKP, TBC1D17, IL4I1, ATF5, NUP62,
ZNF473CR, ZNF473-AS1, ENSG00000287001, NR1H2, POLD1, GARIN5A, EMC10, JOSD2, C19orf48P, KLK4, ENSG00000279676, KLK8, ENSG00000267905, ETFB, ENSG00000269403, ZNF432, AC011468.5, ZNF841, ZNF616, ZNF836, ENSG00000267827, AC010320.1, ZNF766, ZNF880, ZNF528,
ZNF528-AS1, ZNF808, ZNF701, LOC137778871, ZNF83, ZNF888, ENSG00000269646, ZNF816, ZNF816-ZNF321P, ZNF160, ZNF813, MYADM, CNOT3, LENG1, LENG8, LENG8-AS1, RDH13, TNNT1, TNNI3, ENSG00000267110, SYT5, HSPBP1, RPL28, NAT14, FIZ1,
ZNF865, ZNF784, EPN1, AC008735.2, ZNF471, ZFP28, ZFP28-DT, ZNF470, ZNF470-DT, ZNF71, ZIM2-AS1, ZNF304, AC005261.2, ZNF749, ZNF773, ZIK1, ZNF530, ZNF606, ZNF606-AS1, ZSCAN22, LOC105372480, ZNF446, AC012313.7, SLC27A5, ZBTB45,
TRIM28, RN7SL525P, CHMP2A, ENSG00000267858, MZF1, RPL23AP79, SH3YL1, ACP1, EIPR1, TRAPPC12, RNASEH1, RNASEH1-DT, ENSG00000286905, ENSG00000236008, KIDINS220, ITGB1BP1, CPSF3, ADAM17, ENSG00000271855, TAF1B, RRM2, HPCAL1, LOC101929691, SLC66A3, E2F6,
TRIB2, AC009486.2, DDX1, SMC6, GEN1, RDH14, LINC01376, MIR4757, TTC32, ENSG00000271991, RHOB, ENSG00000290108, LDAH, SF3B6, TP53I3, ITSN2, NCOA1, CENPO, PTRHD1, DNAJC27, DNAJC27-AS1, EFR3B, ENSG00000289567, ASXL2, KIF3C,
RAB10, HADHA, HADHB, MAPRE3, AGBL5, KHK, ABHD1, PREB, SLC5A6, ATRAID, MPV17, EIF2B4, SNX17, ZNF513, PPM1G, NRBP1, IFT172, ZNF512, ENSG00000259080, CCDC121, GPN1, MRPL33, BABAM2, RBKS, FOSL2,
WDR43, ALK, YPEL5, MEMO1, SPAST, SLC30A6, SLC30A6-DT, BIRC6, TTC27, ENSG00000119812, STRN, NDUFAF7, CEBPZ, SRSF7, GEMIN6, LINC01126, SIX2, EPAS1, CRIPT, PIGF, TTC7A, MCFD2, CALM2, ENSG00000273269, MSH6,
FBXO11, LOC100506235, PPP1R21, ENSG00000272663, ERLEC1, ENSG00000115239, PSME4, ACYP2, ENSG00000289065, EML6, RTN4, CCDC88A, CFAP36, PPP4R3B-DT, PPP4R3B, VRK2, AC068193.1, BCL11A, PAPOLG, USP34, USP34-DT, LOC107985767, ENSG00000289855, B3GNT2, MDH1,
WDPCP, PELI1, LGALSL, ENSG00000223935, ENSG00000260101, AFTPH, SLC1A4, RAB1A, SPRED2, ETAA1, LINC01829, PPP3R1, AC017083.1, APLF, FBXO48, NFU1, AAK1, GMCL1, VAX2, ENSG00000277764, NAGK, AC007881.3, MCEE, MPHOSPH10, ZNF638,
EXOC6B, EMX1, SFXN5, SMYD5, ALMS1, ENSG00000285068, STAMBP, DGUOK, ENSG00000257800, MOB1A, WDR54, ENSG00000159239, C2orf81, RTKN, INO80B, INO80B-WBP1, TTC31, CCDC142, AUP1, HTRA2, DOK1, LOXL3, HK2, POLE4, GCFC2,
AC005034.6, DNAH6, TMSB10, TGOLN2, ENSG00000290110, MAT2A, PARTICL, GGCX, VAMP8, TMEM150A, USP39, C2orf68, ST3GAL5, ENSG00000232504, POLR1A, PTCD3, IMMT, AC009309.1, CHMP3, RNF103, KRCC1, RPIA, FAHD2A, TMEM127, CIAO1,
SNRNP200, NCAPH, LOC105373496, KANSL3, TMEM131, VWA3B, TSGA10, LIPT1, ENSG00000273155, MITD1, MRPL30, PDCL3, RPL31, AC016738.1, CNOT11, MRPS9, MRPS9-AS2, MRPS9-AS1, TSLIG2, ENSG00000272994, GCC2, LIMS1, GCC2-AS1, SEPTIN10, SOWAHC,
BUB1, LOC105373554, TMEM87B, ZC3H8, POLR1B, CHCHD5, SLC35F5, ACTR3, AC110769.2, CCDC93, ENSG00000279227, INSIG2, ENSG00000226856, EN1, DBI, C2orf76, CFAP221, TMEM177, PTPN4, EPB41L5, TMEM185B, RNU4ATAC, ENSG00000265451, NIFK, TSN,
IWS1, SFT2D3, POLR2D, UGGT1, ENSG00000289982, LINC02572, ENSG00000286957, VMA22, IMP4, PTPN18, PLEKHB2, MGAT5, CCNT2, ENSG00000224043, MCM6, DARS1, DARS1-AS1, SPOPL, ENSG00000228043, ORC4, MBD5, RIF1, STAM2, AC079790.2, GPD2,
ACVR1C, ACVR1, UPP2, TANC1, MARCHF7, AC009961.1, GCA, CSRNP3, TTC21B, CERS6, PPIG, PHOSPHO2, CFAP210, ENSG00000213160, GORASP2, HAT1, DLX1, PDK1, ENSG00000225205, OLA1, SP9, CIRSR, SCRN3, LNPK, MTX2,
HNRNPA3, AC079305.3, MIR4444-1, PRKRA, PJVK, DNAJC10, ZC3H15, STAT1, NABP1, ENSG00000288900, STK17B, COQ10B, HSPE1, HSPD1, HSPE1-MOB4, MOB4, C2orf69, LOC101927687, SGO2, BZW1, BZW1-AS1, CLK1, NDUFB3, HYCC2, CASP8,
STRADB, TRAK2, ALS2, NOP58, AC064836.3, NBEAL1, CYP20A1, ENSG00000289294, ABI2, AC080075.1, NDUFS1, EEF1B2, METTL21A, CCNYL1, FZD5, IDH1, IDH1-AS1, KANSL1L, AC006994.2, CPS1, LANCL1, SPAG16, ENSG00000196096, BARD1, SNHG31,
ATIC, XRCC5, SMARCAL1, ENSG00000235042, TMBIM1, USP37, CNOT9, TTLL4, LOC124906119, NHEJ1, CNPPD1, ENSG00000290093, ZFAND2B, ABCB6, TUBA4A, TUBA4B, DNAJB2, DNPEP-AS1, GMPPA, AC053503.5, CHPF, TMEM198, INHA, OBSL1, ACSL3,
MRPL44, CUL3, MFF, MFF-DT, AGFG1, MIR5703, TRIP12, FBXO36, CAB39, NUCLEOLIN, ENSG00000289018, PDE6D, NPPC, EIF4E2, TIGD1, MIR5001, GIGYF2, USP40, GBX2, COPS8, COPS8-DT, HES6, ASB1, NDUFA10, GPC1,
ANKMY1, DUSP28, CAPN10, CAPN10-DT, MTERF4, ENSG00000289253, STK25, DTYMK, ING5, C20orf96, ZCCHC3, NRSN2-AS1, RBCK1, CSNK2A1, PSMF1, AL110114.1, NSFL1C, STK35, SNRPB, IDH3B, ENSG00000228293, LZTS3, ENSG00000289183, DDRGK1, ADISSP,
CDC25B, MAVS, TMEM230, CDS2, GPCPD1, TRMT6, MCM8, ENSG00000286235, CRLS1, MCM8-AS1, PAK5, TASP1, SEL1L2, MACROD2, FLRT3, KIF16B, DSTN, ZNF133, DZANK1, POLR3F, DTD1, NAA20, CFAP61, CRNKL1, RALGAPA2,
KIZ, GZF1, APMAP, AL035661.2, ENTPD6, ABHD12, GINS1, NANP, ZNF337-AS1, HM13-AS1, ID1, ENSG00000289875, TTLL9, PDRG1, KIF3B, ENSG00000287850, ASXL1, CDK5RAP1, ENSG00000288878, SNTA1, CBFA2T2, PXMP4, RALY, RALY-AS1, PIGU,
TP53INP2, ACSS2, PROCR, MMP24OS, GDF5, CEP250, ERGIC3, SPAG4, CPNE1, RBM12, ROMO1, NFS1, RBM39, ENSG00000289872, AL035420.1, NORAD, AL035420.3, TGIF2, DLGAP4-AS1, RAB5IF, RBL1, AL136172.1, MANBAL, BLCAP, CTNNBL1,
TTI1, RPRD1B, RALGAPB, ACTR5, SACK1D, DHX35, ENSG00000261431, AL023803.3, MAFB, TOP1, LPIN3, L3MBTL1, IFT52, Z98752.4, MYBL2, OSER1, OSER1-DT, TTPAL, SERINC3, ADA, YWHAB, AL008725.1, PABPC1L, TOMM34, STK4,
STK4-DT, SDC4, TNNC2, SNX21, ACOT8, ZSWIM3, CTSA, NEURL2, PLTP, ZNF335, SLC12A5, SLC12A5-AS1, SLC35H1, LOC124904917, TP53RK, ENSG00000271784, ARFGEF2, STAU1, ZNFX1, ZFAS1, SNORD12C, ENSG00000274760, ENSG00000277830, SPATA2, RNF114,
SNAI1, UBE2V1, PEDS1-UBE2V1, PEDS1, AL161937.1, LINC01275, PARD6B, ZFP64, MIMS2, RTF2, TFAP2C, PMEPA1, NKILA, RAB22A, ENSG00000291067, VAPB, STX16, STX16-NPEPL1, NELFCD, ENSG00000285091, PRELID3B, SYCP2, PPP1R3D, LOC105372705, LSM14B,
ENSG00000289236, LAMA5, RPS21, RPS21-DT, SLCO4A1, AL357033.1, LINC00659, OGFR, TCFL5, GID8, YTHDF1, PPDPF, FNDC11, HELZ2, ARFRP1, ZGPAT, ENSG00000273154, DNAJC5, MIR647, MIR1914, ZNF512B, PRPF6, HSPA13, MRPL39, ATP5PF,
GABPA, HEMK2, LTN1, USP16, AF129075.2, CCT8, TIAM1, TIAM1-AS1, MIS18A, URB1, ENSG00000256073, SYNJ1, PAXBP1-AS1, OLIG2, OLIG1, AP000282.1, RCAN1, ENSG00000288711, SETD4, ENSG00000236677, CBR1, ENSG00000289001, CBR3, CBR3-AS1, DOP1B,
MORC3, AP000692.2, CHAF1B, HLCS, VPS26C, AP001412.1, GET1, GET1-SH3BGR, ENSG00000227702, RIPK4, ENSG00000289513, ZNF295-AS1, WDR4, NDUFV3, CSTB, RRP1, TRAPPC10, CFAP410, AP001062.2, LRRC3, LRRC3-DT, UBE2G2, ENSG00000236519, SUMO3, POFUT2,
ENSG00000223768, ENSG00000288885, LSS, MCM3AP-AS1, MCM3AP, YBEY, DIP2A, ENSG00000289421, PRMT2, HDHD5, HDHD5-AS1, CECR2, DGCR2, ESS2, SLC25A1, CLTCL1, ENSG00000287146, HIRA, MRPL40, GNB1L, RTL10, ENSG00000289960, COMT, LINC00896, DGCR6L,
AC007663.3, KLHL22, SNAP29, PI4KA, CRKL, P2RX6, ENSG00000284130, UBE2L3, ENSG00000284630, MAPK1, RSPH14, RAB36, ZNF70, DERL3, SPECC1L, ENSG00000215464, SPECC1L-ADORA2A, LRRC75B, HPS4, SRRD, TPST2, Z99774.1, MIATNB, ENSG00000275942, ENSG00000276991,
MN1, PITPNB, TTC28-AS1, ENSG00000277460, ZNRF3, KREMEN1, GAS2L1, AP1B1, ENSG00000290778, NIPSNAP1, ZMAT5, UQCR10, ASCC2, CASTOR1, TBC1D10A, SF3A1, CCDC157, SLC35E4, DUSP18, SMTN, SELENOM, RNF185, MIR3928, LIMK2, EIF4ENIF1,
AL096701.4, SFI1, PISD, ENSG00000285404, ENSG00000230866, TIMP3, LARGE1, RBFOX2, FOXRED2, EIF3D, KCTD17, LGALS1, ENSG00000100101, NOL12, GCAT, EIF3L, PLA2G6, MAFF, DMC1, TOMM22, ENSG00000228274, LOC124905119, RPL3, SNORD43, TAB1,
MIEF1, SGSM3, SLC25A17, ST13, XPNPEP3, EP300, MIR1281, EP300-AS1, TEF, POLR3H, PMM1, DESI1, XRCC6, SNU13, C22orf46P, SREBF2, NAGA, Z99716.2, SMDT1, LINC01315, SERHL2, POLDIP3, Z93241.1, RNU12, ARFGAP3,
TTLL1, TTLL12, EFCAB6, EFCAB6-DT, SAMM50, RTL6, KIAA0930, SIRAL2, ATXN10, PPARA, CDPF1, ENSG00000289858, TTC38, TRMU, PIM3, TRABD, TUBGCP6, ENSG00000288871, HDAC10, SBF1, NCAPH2, LMF2, SCO2, SYCE3, CHKB,
CHKB-DT, ARSA, ENSG00000289244, TRNT1, SETMAR, ARL8B, EDEM1, AC026202.2, AC026202.3, RAD18, THUMPD3, AC026191.1, SETD5, BRPF1, TADA3, ARPC4, ARPC4-TTLL3, JAGN1, IL17RC, ENSG00000288550, CRELD1, TATDN2, ENSG00000272410, ENSG00000289763, SEC13,
TAMM41, MKRN2, IQSEC1, CHCHD4, TMEM43, XPC, LSM3, CCDC174, RBSN, ENSG00000289750, CAPN7, COL6A4P1, EAF1, METTL6, ANKRD28, AC090945.1, DPH3, OXNAD1, TBC1D5, LOC105376975, RAB5A, EFHB, SGO1, ENSG00000231304, RPL15,
NKIRAS1, SLC4A7, CMC1, AZI2, ZCWPW2, ENSG00000283563, CMTM7, CNOT10, CRTAP, FBXL2, LOC124909362, UBP1, PDCD6IP, PDCD6IP-DT, LRRFIP2, ENSG00000290046, PLCD1, XYLB, WDR48, SCN11A, RPL14, CTNNB1, ULK4, TRAK1, SS18L2,
SEC22C, ENSG00000289558, NKTR, ZNF501, LARS2, SACM1L, ENSG00000230530, PTPN23, PTPN23-DT, SCAP, ELP6, CSPG5, SMARCC1, ENSG00000164053, AC134772.1, SHISA5, PFKFB4, SLC26A6, IP6K2, SLC25A20, ARIH2, ARIH2OS, MIR191, IMPDH2, AC137630.3,
QRICH1, ENSG00000290315, USP19, CCDC71, KLHDC8B, USP4, GPX1, NICN1, ENSG00000283189, DAG1, APEH, GMPPB, IP6K1, MON1A, RBM6, RBM5, HYAL3, NAA80, HYAL2, RASSF1, RASSF1-AS1, NPRL2, CYB561D2, ENSG00000272104, HEMK1,
RBM15B, DCAF1, RPL29, POC1A, TWF2-DT, TWF2, WDR82, GLYCTK, PHF7, BAP1, PBRM1, NEK4, STIMATE, STIMATE-MUSTN1, RFT1, DCP1A, ACTR8, SELENOK, ENSG00000289063, TASOR, ARHGEF3, DENND6A, DENND6A-DT, RPP14, HTD2,
PDHB, ADAMTS9-AS2, SLC25A26, KBTBD8, AC020655.1, SHQ1, GBE1, C3orf38, CLDND1, CLDND1-AS1, CPOX, ENSG00000184220, TOMM70, LNP1, TFG, PCNP, ZBTB11, ZBTB11-AS1, NXPE3, NFKBIZ, ALCAM, BBX, IFT57, CIP2A, DZIP3,
NECTIN3, ENSG00000242242, ABHD10, C3orf52, RMP64, NEPRO-AS1, SPICE1, ENSG00000285943, ATP6V1A, NAA50, AC108693.2, QTRT2, CCDC191, TMEM39A, GSK3B, GSK3B-DT, RABL3, GTF2E1, STXBP5L, AC072026.2, EAF2, IQCB1, SEC22A, CCDC14, ZNF148,
ENSG00000289324, SNX4, OSBPL11, ALG1L1P, SLC41A3, SLC41A3-AS1, MCM2, PODXL2, ENSG00000285600, RNU2-37P, RUVBL1-AS1, RPN1, RAB7A, CFAP92, ISY1, ISY1-RAB43, ENSG00000288996, CNBP, LOC105374101, HMCES, AC137695.3, EFCAB12, MBD4, IFT122, PIK3R4,
ATP2C1, DNAJC13, NPHP3, NPHP3-AS1, NPHP3-ACAD11, TMEM108, CDV3, TOPBP1, ENSG00000291042, SRPRB, AC080128.2, ANAPC13, CEP63, ENSG00000288700, EPHB1, PPP2R3A, MSL2, STAG1, STAG1-DT, ARMC8, NME9, CEP70, COPB2, COPB2-DT, SLC25A36,
RNF7, ENSG00000285558, TFDP2, ATR, PLS1, TRPC1, AC072028.1, DIPK2A, PLSCR1, ZIC1, TSC22D2, SERP1, EIF2A, ERICH6, ERICH6-AS1, P2RY1, AC117394.2, ENSG00000289885, DHX36, SLC33A1, ENSG00000284952, LOC105374174, GMPS, TIPARP, LINC00886,
AC092944.1, MLF1, MLF1-DT, GFM1, IQCJ-SCHIP1, IFT80, SMC4, TRIM59, TRIM59-IFT80, KPNA4, KRT8P12, PPM1L, NMD3, PDCD10, SERPINI1, MYNN, SEC62, FHL1P1, PHC3, PRKCI, EIF5A2, AC061708.1, FNDC3B, NCEH1, AC108667.2,
PIK3CA, PIK3CA-DT, MFN1, NDUFB5, MRPL47, ENSG00000288698, FXR1, DNAJC19, SOX2-OT, SOX2, ENSG00000289435, ATP11B, ENSG00000240063, MCF2L2, SNHG33, EIF2B5, ENSG00000272721, AP2M1, ABCF3, ALG3, EEF1AKMT4, EEF1AKMT4-ECE2, PSMD2, EIF4G1, FAM131A,
POLR2H, EPHB3, MAGEF1, LOC107986163, VPS8, EHHADH, MIR5588, TMEM41A, TMEM41A-DT, TRA2B, RFC4, RPL39L, IL1RAP, MB21D2, OPA1, EEF1A1P23, ENSG00000289385, ATP13A3, ENSG00000233058, LSG1, FAM43A, XXYLT1, PPP1R2, AC069213.1, TNK2,
TFRC, DYNLT2B, TM4SF19-AS1, ENSG00000272741, FBXO45, WDR53, PIGX, CEP19, PAK2, SENP5, ENSG00000289446, DLG1, DLG1-AS1, LRCH3, DRC9, LMLN, ATP5ME, MYL5, PCGF3, TMEM175, GAK, FGFRL1, ENSG00000273179, UVSSA, AC147067.1,
SLBP, LETM1, POLN, HAUS3, ENSG00000290263, MXD4, FAM193A, ADD1, SLC75A1, ENSG00000249673, RGS12, FAM86EP, ENSG00000253917, TMEM128, ENSG00000289032, LYAR, ZBTB49, STX18, STX18-AS1, MSX1, EVC, WFS1, MAN2B2, MRFAP1L2, LINC02482,
TBC1D14, AC097382.3, GRPEL1, ENSG00000245468, AFAP1, LOC389199, ABLIM2, ACOX3, TRMT44, HMX1, WDR1, ENSG00000289865, RAB28, NKX3-2, ZBED11, ENSG00000288606, LAP3, NCAPG, DCAF16, SLIT2, PACRGL, DHX15, PI4K2B, SEPSECS, ENSG00000281501,
ANAPC4, SMIM20, RBPJ, TBC1D19, RELL1, PGM2, KLHL5, WDR19, ENSG00000249207, RFC1, UGDH, UGDH-AS1, SMIM14, SMIM14-DT, PDS5A, APBB2, TMEM33, ENSG00000249771, SLC30A9, BEND4, ATP8A1, ENSG00000260519, COMMD8, LOC107986277, NFXL1,
NIPAL1, CNGA1, TEC, SLAIN2, OCIAD1, SNORA26, DANCR, LOC107986281, MIR4449, AC104066.4, RASL11B, TMEM165, SRD5A3-AS1, EXOC1, PAICS, PPAT, SRP72, ENSG00000289393, SPMAP2L, CENPC, UBA6, UBA6-DT, UTP3, GRSF1, MOB1B,
MOB1B-AS1, DCK, COX18, ANKRD17, MTHFD2L, AC093677.2, RCHY1, THAP6, CDKL2, G3BP2, USO1, NUP54, ENSG00000286074, SCARB2, FAM47E, CCNI, ENSG00000289496, CCNG2, CNOT6L, CFAP299, RASGEF1B, ENSG00000284516, HNRNPDL, LIN54, COPS4,
ABRAXAS1, NKX6-1, CDS1, MAPK10, PTPN13, AFF1, C4orf36, KLHL8, HSD17B11, NUDT9, HERC5, PYURF, PIGY, PIGY-DT, FAM13A, SNCA, SMARCAD1, SMARCAD1-DT, PDLIM5, STPG2, ADH5, LOC100507053, MTTP, TRMT10A, LAMTOR3,
H2AZ1, ENSG00000245322, MANBA, UBE2D3, ENSG00000246560, CISD2, SLC9B1, CENPE, GSTCD, INTS12, PAPSS1, CYP2U1, CYP2U1-AS1, HADH, OSTC, MCUB, GAR1, GAR1-DT, FAM241A, ZGRF1, LARP7, CAMK2D, UGT8, SNHG8, SNORA24,
USP53, ENSG00000178636, ARLN, GTF2IP12, ENSG00000291203, ANXA5, CCNA2, BBS7, BBS7-DT, BLTP1, AFG2A, NUDT6, FAT4, PLK4, MFSD8, ABHD18, LARP1B, PGRMC2, JADE1, SCLT1, C4orf33, PCDH10, PCDH10-DT, NDUFC1, NAA15,
RAB33B, RAB33B-AS1, ELMOD2, NOAZFP, USP38, USP38-DT, GAB1, SMARCA5, ENSG00000151611, PRMT9, GATB, FBXW7, MIR4453HG, MIR4453, ARFIP1, TIGD4, TRIM2, ENSG00000288637, MND1, PLRG1, MAP9, ETFDH, C4orf46, PPID, TMEM192,
CLCN3, HPF1, ENSG00000198948, SAP30, SAP30-DT, FBXO8, CEP44, GLRA3, SPCS3, SPCS3-AS1, ENSG00000289149, CDKN2AIP, ING2, ING2-DT, IRF2, AC099343.2, IRF2-DT, AC099343.4, ENSG00000271538, CASP3, PRIMPOL, SLC25A4, SNX25, LRP2BP, ANKRD37,
UFSP2, CFAP96, ENSG00000248925, PDCD6, PDCD6-AHRR, EXOC3, ENSG00000221990, ZDHHC11B, LOC124906471, LPCAT1, ENSG00000271119, ENSG00000291055, ENSG00000188002, SDHAP3, ICE1, ICE1-DT, MED10, ENSG00000287031, NSUN2, SRD5A1, TENT4A, CCT5, ATPSCKMT, MARCHF6, MARCHF6-DT,
ROPN1L, ENSG00000250600, ANKRD33B, ZNF622, ENSG00000289112, RETREG1, MYO10, PRDM9, PDZD2, MTMR12, SUB1, AMACR, ENSG00000289791, DNAJC21, CAPSL, CAPSL-DT, SKP2, LMBRD2, NADK2, CPLANE1, CPLANE1-AS1, NUP155, EGFLAM, RICTOR, ENSG00000289196,
DAB2, ENSG00000289699, PTGER4, ENSG00000289540, TTC33, PRKAA1, ENSG00000288911, RPL37, RIMOC1, ENSG00000177738, ZBTB35, PAIP1, NNT, ENSG00000248092, MRPS30, MRPS30-DT, ARL15, ENSG00000288957, MTREX, DHX29, PLPP1, SLC38A9, SETD9, GPBP1, ENSG00000289152,
PLK2, DEPDC1B, ENSG00000287434, ERCC8, NDUFAF2, SMIM15, ENSG00000251279, ZSWIM6, ENSG00000288936, KIF2A, ENSG00000288643, DIMT1, IPO11, PPWD1, CENPK, ERBIN, ENSG00000269961, MAST4, PIK3R1, SLC30A5, CCNB1, AC010273.2, CENPH, ENSG00000280187, MRPS27,
PTCD2, ANKRA2, UTP15, CERT1, POLK, POC5, F2RL1, ENSG00000289924, AGGF1, ENSG00000285000, ZBED3, ZBED3-AS1, PDE8B, SCAMP1, SCAMP1-AS1, HOMER1, MTX3, SERINC5, ENSG00000288741, MSH3, DHFR, SSBP2, CCNH, ENSG00000285190, ENSG00000289462,
TMEM161B, TMEM161B-DT, POLR3G, MBLAC2, LYSMD3, ADGRV1, ARRDC3-AS1, MIR2277, ENSG00000287180, ARB2A, ARB2A-DT, RFESD, ELL2, AC104123.1, CAST, ERAP1, LNPEP, AC009126.1, RGMB, RGMB-AS1, CHD1, LOC100289230, ST8SIA4, ENSG00000289912, GIN1,
PPIP5K2, MACIR, FER, MAN2A1, WDR36, AC008572.1, APC, SRP19, DCP2, TRIM36, CCDC112, FEM1C, TMED7, TMED7-TICAM2, SEMA6A, SEMA6A-AS2, DTWD2, HSD17B4, SRFBP1, SNX2, CSNK1G3, ENSG00000288766, GRAMD2B, ALDH7A1, PHAX,
ISOC1, LYRM7, RAPGEF6, FNIP1, ENSG00000273217, ENSG00000279584, SLC22A4, IRF1, AFF4, AFF4-DT, ZCCHC10, ENSG00000287054, HSPA4, AC113410.4, SKP1, PPP2CA, MIR3661, ENSG00000270177, ENSG00000272772, CDKL3, UBE2B, ENSG00000273345, CAMLG, FAM13B, ENSG00000246323,
BRD8, KIF20A, CDC23, ENSG00000120709, KDM3B, EGR1, ENSG00000289267, HSPA9, CTNNA1, CTNNA1-AS1, SIL1, ENSG00000280987, SNHG4, MATR3, SPATA24, UBE2D2, PSD2-AS1, ENSG00000254363, CYSTM1, ANKHD1, ANKHD1-EIF4EBP3, APBB3, SLC35A4, MIR6831, TMCO6,
WDR55, HARS2, HARS1, ZMAT2, ENSG00000288892, TAF7, ENSG00000288095, PCDHGC3, DIAPH1, ENSG00000228737, RELL2, HDAC3, FCHSD1, DELE1, RNF14, SPRY4, LINC01844, ARHGAP26, YIPF5, KCTD16, FBXO38, ENSG00000247199, ADRB2, GRPEL2, ENSG00000285736,
CSNK1A1, HMGXB3, TIGD6, TCOF1, RPS14, ZNF300, GPX3, ANXA6, AC008641.1, SLC36A1, G3BP1, LOC100652758, MFAP3, FAM114A2, GALNT10, HAND1, LARP1, CNOT8, GEMIN5, HAVCR2, MED7, UBLCP1, ENSG00000288764, HMMR, NUDCD2,
PANK3, SLIT3, SPDL1, RANBP17, TLX3, ENSG00000275038, NPM1, STK10, RPL26L1, RPL26L1-AS1, ATP6V0E1, BNIP1, ENSG00000253172, NKX2-5, CPEB4, MSX2, KIAA1191, NOP16, HIGD2A, FAF2, RNF44, SNCB, EIF4E1B, UIMC1, FGFR4,
RAB24, PRELID1, MXD3, PDLIM7, DDX41, B4GALT7, NHP2, ENSG00000289726, ENSG00000289390, PHYKPL, ZNF354C, RUFY1, HNRNPH1, SQSTM1, GFPT2, CNOT6, MGAT1, ENSG00000280161, RACK1, SNORD95, ENSG00000233937, FOXC1, GMDS, GMDS-DT, WRNIP1,
LINC01011, NQO2-AS1, ENSG00000271361, ENSG00000288612, RIPK1, ENSG00000272277, BPHL, PSMG4, AL138831.2, ENSG00000288904, PRP4K, AL138831.1, RPP40, LYRM4-AS1, FARS2, LYRM4, AL139095.5, SSR1, SNRNP48, BLOC1S5, BLOC1S5-TXNDC5, EEF1E1, LOC105374910, ENSG00000265818, SLC35B3,
ENSG00000285219, TFAP2A-AS2, TMEM14C, TMEM14B, TMEM14B-DT, ENSG00000272162, MAK, SYCP2L, TMEM170B, HIVEP1, SIRT5, MCUR1, JARID2, ENSG00000271888, DTNBP1, FAM8A1, ENSG00000286885, NUP153, ENSG00000272269, TPMT, KDM1B, ID4, ENSG00000289981, SOX4, TDP2,
ACOT13, C6orf62, LINC02828, ENSG00000288851, CARMIL1, H4C2, H3C2, H2BC6, ENSG00000283064, H4C4, H4C8, ENSG00000289447, ABT1, ZNF322, H2BC11, H2AC11, H2BC12, MIR3143, H2AC12, ZNF184, AL021918.5, ZNF165, AL121944.1, ENSG00000226314, ZSCAN9,
ZKSCAN4, ZSCAN26, ENSG00000276302, PGBD1, ZSCAN12, HLA-F-AS1, ENSG00000227758, ENSG00000273340, TUBB, TCF19, MICA, MICB, NFKBIL1, ATP6V1G2, CLIC1, MSH5, MSH5-SAPCD1, HSPA1B, ENSG00000289829, NEU1, ATF6B, AGPAT1, RNF5, LINC03219, ENSG00000289559,
HCG25, ENSG00000289975, VPS52, RPS18, ZBTB22, ZBTB9, ENSG00000274259, LEMD2, HMGA1, ENSG00000288879, SMIM29, SMIM29-AS1, ILRUN, ILRUN-AS1, SNRPC, ANKS1A, ZNF76, PPARD, FANCE, SRPK1, C6orf89, MTCH1, PIM1, TBC1D22B, TMEM217,
TMEM217B, RNF8, CMTR1, CCDC167, ZFAND3, ZFAND3-DT, MOCS1, TUBBP9, NFYA, TFEB, ENSG00000124593, FRS3, PRICKLE4, USP49, MRPS10, UBR2, PEX6, KLHDC3, MEA1, RRP36, CUL7, CUL9, ZNF318, ENSG00000287055, ABCC10,
TJAP1, POLR1C, YIPF3, XPO5, POLH, MAD2L1BP, GTPBP2, RSPH9, MRPS18A, VEGFA, TMEM63B, MRPL14, SLC29A1, HSP90AB1, NFKBIE, CDC5L, SUPT3H, ENPP5, CYP39A1, SLC25A27, CD2AP, ENSG00000270761, CENPQ, MMUT, EFHC1,
PAQR8, ELOVL5, GCLC, DST, KIAA1586, ZNF451, LMBRD1, FAM135A, FAM135A-AS1, LINC00472, KHDC1-AS1, ENSG00000243501, EEF1A1, SLC17A5, CDC50A, TMEM30A-DT, HMGN3, ELOVL4, LOC124901351, TENT5A, PGM3, RWDD2A, CYB5R4, SYNCRIP, ENSG00000271793,
ZNF292, LOC124901355, AKIRIN2, RNGTT, ENSG00000280277, ENSG00000289931, PNRC1, PNRC1-DT, LYRM2, MAP3K7, EPHA7, ENSG00000289081, MANEA, MANEA-DT, UFL1, ENSG00000233797, NDUFAF4, MMS22L, MIR2113HG, COQ3, SIM1, ATG5, PDSS2, SEC63, ENSG00000272476,
OSTM1, SNX3, ENSG00000286562, AFG1L, ENSG00000287044, CEP57L1, CD164, AL359711.2, ZBTB24, ZBTB24-DT, WASF1, CDC40, RPF2, SLC16A10, REV3L, TRAF3IP2-AS1, MARCKS, HDAC2, ENSG00000228624, KPNA5, GOPC, CEP85L, ASF1A, MCM9, AL137009.1,
SERINC1, PKIB, ENSG00000279114, HEY2, HINT3, TRMT11, CENPW, ARHGAP18, EPB41L2, MED23, ENPP3, STX7, RPS12, SNORD101, SGK1, HBS1L, LOC124901405, BCLAF1, PEX7, IFNGR1, HEBP2, ENSG00000215878, NHSL1, HECA, PEX3,
ADAT2, RNA5SP221, LTV1, PLAGL1, SHPRH, STXBP5-AS1, PPIL4, KATNA1, NUP43, LRP11, RAET1E-AS1, RAET1G, ULBP2, ULBP1, RAET1K, ULBP3, MTHFD1L, DCPH1, RMND1, MTRF1L, ARID1B, TMEM242, ENSG00000271040, SERAC1, GTF2H5,
TMEM181, DYNLT1, LINC02901, RSPH3, TAGAP-AS1, WTAP, MRPL18, TCP1, PACRG, PRKN, QKI, ENSG00000270419, SFT2D1, LOC100289495, RNASET2, ENSG00000249141, CEP43, Z94721.1, ENSG00000272980, Z94721.3, AL009176.1, WDR27, C6orf120, ENSG00000285733, LOC102724511,
LOC105378153, PDCD2, DNAAF5, PRKAR1B, GPR146, NUDT1, MRM2, ENSG00000286192, SNX8, EIF3B, CHST12, LFNG, BRAT1, SDK1, RADIL, WIPI2, FBXL18, ACTB, RNF216, EIF2AK1, AC004895.1, USP42, FAM220A, SMIM10L3, RAC1,
DAGLB, KDELR2, ZDHHC4, CCZ1B, C1GALT1, MIOS, ENSG00000272894, ETV1, ANKMY2, BZW2, TSPAN13, SNX13, ENSG00000279048, SP4, ENSG00000290069, SNHG26, KLHL7, ENSG00000230658, NUP42, MALSU1, ENSG00000289109, TRA2A, CCDC126, FAM221A, AC006026.3,
CYCS, SPMIP4, SKAP2, HOXA1, HOTAIRM1, ENSG00000276528, TAX1BP1, TAX1BP1-AS1, ZNRF2, NOD1, LSM5, FKBP9, BBS9, ENSG00000228015, TBX20, ENSG00000289335, HERPUD2, HERPUD2-AS1, SEPTIN7, SEPTIN7-DT, EEPD1, ANLN, MATCAP2, YAE1-DT, YAE1,
RALA, AC004837.4, CDK13, ENSG00000259826, MPLKIP, SUGCT, C7orf25, STK17A, BLVRA, MRPS24, UBE2D4, POLR2J4, ENSG00000273432, ENSG00000290872, DBNL, ENSG00000288746, YKT6, NUDCD3, PURB, AC004854.2, SNHG15, CCM2, FASTKD4, HUS1, C7orf57,
LANCL2, ZNF713, ENSG00000249773, MRPS17, CCT6A, PSPH, ENSG00000289108, ENSG00000282381, GUSB, TPST1, LOC100996437, ENSG00000289015, RABGEF1, AC027644.3, ENSG00000289177, GTF2IRD1P1, ENSG00000291153, PMS2P4, FZD9, BCL7B, TBL2, ABHD11, RFC2, RHBDD2, ENSG00000289059,
PCLO, DMTF1, DMTF1-AS1, TMEM243, RUNDC3B, DBF4, SLC25A40, SRI, AC003991.1, FZD1, CYP51A1, CYP51A1-AS1, ANKIB1, KRIT1, ENSG00000285953, ENSG00000289027, FAM133B, PDK4, ENSG00000231170, DYNC1I1, SLC25A13, DLX6, SDHAF3, BRI3, BAIAP2L1
